Set: Gingival fibromatosis 4
Species: Homo sapiens
Database: Enrichr library Rare Diseases AutoRIF ARCHS4 Predictions
Set type: genes associated with a disease
Resource: https://amp.pharm.mssm.edu/geneshot/

Genes (200):
PVR, ABCC1, PTX3, TGOLN2, LMNA, RCN3, SDF4, DDR2, MAPKAPK2, MYO9B, FOSL2, COL12A1, PDGFRB, EFEMP2, IER3, TSPAN4, LGALS1, IGFBP4, ITGB1, B4GALT5, MPRIP, LOX, FLNA, NEK7, ZDHHC5,
GNAI2, PFKFB3, PXN, MRGPRF, CAPN2, MYO1C, TRIO, LOXL1, SUPT6H, HTRA1, PLEKHM2, CLMP, PPARD, MVP, FURIN, TICAM1, COL5A1, PPP1R18, ATXN7L3, ECE1, KIRREL1, PACS1, DENND5A, ACTN1, SLC16A3,
ISY1-RAB43, SOCS3, POFUT2, MICAL2, MXRA8, THBS1, GRINA, PARVA, BCL3, MCL1, COL6A3, TGFBR2, ARAP1, ANO6, CAPNS1, TNIP1, SEPTIN9, SZRD1, BCL9L, NDST1, LAMC1, VASP, NOTCH2, CDC42EP2, TBC1D2B,
GAS6, FBN1, RAB5C, PXDC1, ADAM9, PICALM, VASN, WDR1, SYDE1, SPSB1, EHD2, XPO6, RASA3, TRIP12, ARHGEF11, FRMD6, RIPK1, TAGLN, ADAMTS2, CITED2, NIBAN2, COL6A2, FNDC3B, ITGB5, HIVEP2,
TMEM127, MYOF, EMILIN1, SH3PXD2A, MSN, CHPF2, SCARF2, TRIP10, CD248, TRIM25, ANXA5, N4BP1, SEC61A1, LAMB1, SKI, ELL, ANXA6, PDLIM7, CTDSP2, ZC3H7B, MGAT1, MYH9, CYTH3, ABL1, CHMP4B,
FN1, RNF19B, SNX33, TRAM2, LPAR1, LTBP2, ZYX, LOXL2, RRAS, ANXA11, COL6A1, EHD1, PNPLA6, LRP10, PDCD1LG2, ANKRD52, TFE3, HDLBP, PXDN, PALM2AKAP2, ATP2B4, NFKB2, RRBP1, HDAC7, FKBP10,
MMP14, ACSL1, SH3BP5L, CEBPB, OGFRL1, OGFR, CDC42BPB, TLN1, RAB11FIP5, FSTL1, COL1A1, EVC, TPM4, LASP1, TRAPPC10, SNX9, SNX18, SIRPA, ADGRA2, IGF2R, EPAS1, ZC3H12A, EXT1, METRNL, UPF1,
FLII, ARHGAP31, MYL9, CRIM1, IL13RA1, CLIC4, LATS2, LAMP1, SLC12A4, TNFRSF1A, GALNT2, ARHGEF2, LAMB2, ELF4, NUCB1, MRC2, RAB35, TIMP2, CALD1, HEG1, LRP1, MMP2, CKAP4, CAVIN1, SBNO2
